Organism: Homo sapiens
Source: DisGeNET, curated associations
Class: Congenital Abnormality

Associated genes (4):
- TP63 (tumor protein p63): score 0.32; CTD; 1 papers
- FGD1 (FYVE, RhoGEF and PH domain containing 1): score 0.30; CTD; 1 papers
- LMNA (lamin A/C): score 0.30; CTD; 1 papers
- PTHLH (parathyroid hormone like hormone): score 0.30; CTD; 1 papers

Disease: Congenital Foot Deformity
UMLS: C0016508
